Organism: Homo sapiens
Source: DGIdb

Targets (6):
- CHRM3 (cholinergic receptor muscarinic 3): inhibitor; ChEMBL, GuideToPharmacology
- ADRB2 (adrenoceptor beta 2): TdgClinicalTrial
- CHRM1 (cholinergic receptor muscarinic 1): inhibitor; ChEMBL, GuideToPharmacology, TEND, TTD, TdgClinicalTrial
- CHRM2 (cholinergic receptor muscarinic 2): inhibitor; GuideToPharmacology
- CHRM4 (cholinergic receptor muscarinic 4): inhibitor; GuideToPharmacology
- CHRM5 (cholinergic receptor muscarinic 5): inhibitor; GuideToPharmacology

Compound: GLYCOPYRRONIUM
